microRNA set: mitochondrial tRNA modification (GO:0070900)
Species: Mus musculus
Database: miEAA, GO Annotations indirect mature

microRNAs (1):
mmu-miR-15a-5p
